epiphyseal dysplasia, multiple, 6
Homo sapiens, GenCC gene-disease validity submissions

Identifier: MONDO:0013591

Genes (1):
- COL9A1 (collagen type IX alpha 1 chain): limited (autosomal recessive, Ambry Genetics); limited (unknown, Labcorp Genetics (formerly Invitae)) PMID:8197187 PMID:8464901; definitive (autosomal dominant, G2P) PMID:11565064
